Set: Spastic Paraplegia
Species: Homo sapiens
Database: Enrichr library GeDiPNet 2023
Set type: genes associated with a disease
Resource: http://gedipnet.bicnirrh.res.in/

Genes (119):
- WDR48 (WD repeat domain 48)
- ABCC6 (ATP binding cassette subfamily C member 6)
- MTRFR (mitochondrial translation release factor in rescue)
- USP8 (ubiquitin specific peptidase 8)
- SLA2 (Src like adaptor 2)
- EPHB1 (EPH receptor B1)
- SLC33A1 (solute carrier family 33 member 1)
- ERLIN2 (ER lipid raft associated 2)
- DDHD1 (DDHD domain containing 1)
- STXBP1 (syntaxin binding protein 1)
- ALDH18A1 (aldehyde dehydrogenase 18 family member A1)
- AP4B1-AS1 (AP4B1 antisense RNA 1)
- B4GALNT1 (beta-1,4-N-acetyl-galactosaminyltransferase 1)
- CCT5 (chaperonin containing TCP1 subunit 5)
- CDK2AP1 (cyclin dependent kinase 2 associated protein 1)
- GBA2 (glucosylceramidase beta 2)
- ZFR (zinc finger RNA binding protein)
- NT5C2 (5'-nucleotidase, cytosolic II)
- CACNA1D (calcium voltage-gated channel subunit alpha1 D)
- ATL1 (atlastin GTPase 1)
- UBAP1 (ubiquitin associated protein 1)
- SPG32 (spastic paraplegia 32 (autosomal recessive))
- TOE1 (target of EGR1, exonuclease)
- KIF1C (kinesin family member 1C)
- ATRX (ATRX chromatin remodeler)
- IBA57 (iron-sulfur cluster assembly factor IBA57)
- PLP1 (proteolipid protein 1)
- KIF5A (kinesin family member 5A)
- TECPR2 (tectonin beta-propeller repeat containing 2)
- ABCD1 (ATP binding cassette subfamily D member 1)
- WASHC5 (WASH complex subunit 5)
- EPB41L4A (erythrocyte membrane protein band 4.1 like 4A)
- SETX (senataxin)
- SPG38 (spastic paraplegia 38 (autosomal dominant, Silver syndrome))
- BIVM-ERCC5 (BIVM-ERCC5 readthrough)
- SPG21 (SPG21 abhydrolase domain containing, maspardin)
- DSTYK (dual serine/threonine and tyrosine protein kinase)
- CPT1C (carnitine palmitoyltransferase 1C)
- AP4M1 (adaptor related protein complex 4 subunit mu 1)
- HSPD1 (heat shock protein family D (Hsp60) member 1)
- FA2H (fatty acid 2-hydroxylase)
- AP5Z1 (adaptor related protein complex 5 subunit zeta 1)
- OPA1 (OPA1 mitochondrial dynamin like GTPase)
- MAG (myelin associated glycoprotein)
- CYP2U1 (cytochrome P450 family 2 subfamily U member 1)
- KDM5C (lysine demethylase 5C)
- KLC2 (kinesin light chain 2)
- DDHD2 (DDHD domain containing 2)
- AP4B1 (adaptor related protein complex 4 subunit beta 1)
- CYP7B1 (cytochrome P450 family 7 subfamily B member 1)
- PAX3 (paired box 3)
- SPART (spartin)
- RAB3GAP2 (RAB3 GTPase activating non-catalytic protein subunit 2)
- SACS (sacsin molecular chaperone)
- SLC25A15 (solute carrier family 25 member 15)
- LYST (lysosomal trafficking regulator)
- REEP2 (receptor accessory protein 2)
- GJC2 (gap junction protein gamma 2)
- C19orf12 (chromosome 19 open reading frame 12)
- HYCC1 (hyccin PI4KA lipid kinase complex subunit 1)
- LAMB1 (laminin subunit beta 1)
- GAN (gigaxonin)
- SPG25 (spastic paraplegia 25 (autosomal recessive, with disc herniation))
- SPG27 (spastic paraplegia 27 (autosomal recessive))
- KIF1A (kinesin family member 1A)
- VCP (valosin containing protein)
- GPT2 (glutamic--pyruvic transaminase 2)
- SPG7 (SPG7 matrix AAA peptidase subunit, paraplegin)
- BSCL2 (BSCL2 lipid droplet biogenesis associated, seipin)
- DNM1L (dynamin 1L)
- SPG19 (spastic paraplegia 19 (autosomal dominant))
- SPG29 (spastic paraplegia 29 (autosomal dominant))
- ARL6IP1 (ARL6 interacting reticulophagy regulator 1)
- SPG14 (spastic paraplegia 14 (autosomal recessive))
- PDHX (pyruvate dehydrogenase complex component X)
- PGAP1 (post-GPI attachment to proteins inositol deacylase 1)
- CAPN1 (calpain 1)
- KIDINS220 (kinase D interacting substrate 220)
- ZFYVE27 (zinc finger FYVE-type containing 27)
- TMEM67 (transmembrane protein 67)
- MARS1 (methionyl-tRNA synthetase 1)
- REEP1 (receptor accessory protein 1)
- PEX3 (peroxisomal biogenesis factor 3)
- KLC4 (kinesin light chain 4)
- KY (kyphoscoliosis peptidase)
- WDR45B (WD repeat domain 45B)
- GBE1 (1,4-alpha-glucan branching enzyme 1)
- GCH1 (GTP cyclohydrolase 1)
- SPG24 (spastic paraplegia 24 (autosomal recessive))
- ENTPD1-AS1 (ENTPD1 antisense RNA 1)
- AIFM1 (apoptosis inducing factor mitochondria associated 1)
- AMPD2 (adenosine monophosphate deaminase 2)
- VAMP1 (vesicle associated membrane protein 1)
- TAPBPL (TAP binding protein like)
- SLC2A1 (solute carrier family 2 member 1)
- FARS2 (phenylalanyl-tRNA synthetase 2, mitochondrial)
- AP4S1 (adaptor related protein complex 4 subunit sigma 1)
- ENTPD1 (ectonucleoside triphosphate diphosphohydrolase 1)
- ERCC5 (ERCC excision repair 5, endonuclease)
- SPG37 (spastic paraplegia 37 (autosomal dominant))
- SPAST (spastin)
- NIPA1 (NIPA magnesium transporter 1)
- SLC16A2 (solute carrier family 16 member 2)
- HNRNPUL2-BSCL2 (HNRNPUL2-BSCL2 readthrough (NMD candidate))
- ATP13A2 (ATPase cation transporting 13A2)
- SPG16 (spastic paraplegia 16 (complicated, X-linked recessive))
- ALS2 (alsin Rho guanine nucleotide exchange factor ALS2)
- UCHL1 (ubiquitin C-terminal hydrolase L1)
- VPS37A (VPS37A subunit of ESCRT-I)
- ARSI (arylsulfatase family member I)
- TFG (trafficking from ER to golgi regulator)
- RTN2 (reticulon 2)
- RNASEH2B (ribonuclease H2 subunit B)
- HACE1 (HECT domain and ankyrin repeat containing E3 ubiquitin protein ligase 1)
- L1CAM (L1 cell adhesion molecule)
- SPG11 (SPG11 vesicle trafficking associated, spatacsin)
- PNPLA6 (patatin like domain 6, lysophospholipase)
- AP4E1 (adaptor related protein complex 4 subunit epsilon 1)
- ZFYVE26 (zinc finger FYVE-type containing 26)
